microRNA set: GO0006020 inositol metabolic process
Species: Rattus norvegicus
Database: miEAA, miRWalk GO mature

microRNAs (1):
rno-miR-132-3p
